Hepatocyte, Bile duct, Cholangiocarcinoma
Homo sapiens, CellMarker 2.0

Cell Ontology: CL:0000182
Papers: PNOC Expressed by B Cells in Cholangiocarcinoma Was Survival Related and LAIR2 Could Be a T Cell Exhaustion Biomarker in Tumor Microenvironment: Characterization of Immune Microenvironment Combining Single-Cell and Bulk Sequencing Technology. Frontiers in immunology 2021 (PMID 33841428)
Tissue: Bile duct
Condition: Cholangiocarcinoma

Marker genes (1):
- APOC3 (apolipoprotein C3): experiment (PMID 33841428)
